GO0000978 rna polymerase ii core promoter proximal region sequence specific dna binding
Homo sapiens, miEAA, miRWalk GO mature

microRNAs (72):
hsa-let-7f-5p hsa-miR-328-3p hsa-miR-181b-5p hsa-miR-92a-3p hsa-miR-103a-3p hsa-miR-130b-3p hsa-miR-19b-3p hsa-miR-28-5p hsa-miR-133a-3p hsa-miR-16-5p hsa-miR-181d-5p hsa-miR-29b-3p hsa-miR-193b-3p hsa-miR-9-5p hsa-miR-30a-3p hsa-miR-221-3p hsa-miR-99b-5p hsa-miR-200b-3p hsa-miR-145-5p hsa-miR-32-5p hsa-miR-1260b hsa-miR-17-5p hsa-miR-204-5p hsa-miR-106b-3p hsa-miR-1-3p
hsa-miR-218-5p hsa-miR-150-5p hsa-miR-106b-5p hsa-miR-877-5p hsa-miR-625-5p hsa-miR-429 hsa-miR-155-5p hsa-miR-18a-5p hsa-miR-450a-5p hsa-miR-27a-3p hsa-miR-21-5p hsa-miR-331-3p hsa-miR-183-5p hsa-miR-374a-5p hsa-miR-140-5p hsa-miR-484 hsa-miR-22-3p hsa-let-7b-5p hsa-miR-335-5p hsa-miR-125b-5p hsa-miR-194-5p hsa-miR-30c-5p hsa-miR-26b-5p hsa-miR-124-3p hsa-miR-15b-5p
hsa-miR-375-3p hsa-miR-877-3p hsa-let-7a-5p hsa-miR-142-3p hsa-miR-503-5p hsa-miR-130b-5p hsa-miR-214-3p hsa-miR-615-3p hsa-miR-125a-5p hsa-miR-182-5p hsa-miR-23a-3p hsa-miR-1226-3p hsa-miR-141-3p hsa-miR-320a-3p hsa-miR-25-3p hsa-miR-98-5p hsa-miR-128-3p hsa-miR-200c-3p hsa-miR-186-5p hsa-miR-23b-3p hsa-miR-149-5p hsa-let-7e-5p
